Organism: Candida tropicalis MYA-3404
Source: Gene Ontology annotations
Aspect: biological process
Evidence codes: IEA electronic annotation

Genes annotated directly: acts upstream of or within, IEA (54):
AFT2, AHR1, ASH1, BCR1, BMH1, BRG1, CCN1, CDC24, CDC42, CEK1, CHK1, CLA4, CPH1, CPH2, CRZ1, CTA4, CTRG_01548, CTRG_02226, CYR1, FGR15, FLO8, GPA2, GRF10, HAP5, HDA1,
HGC1, ISW2, LYS14, MOB2, NDT80, NIK1, RAS1, RIM101, ROB1, SEF1, SFL2, SKN7, SLN1, SNF2, SPT6, SRR1, SSK1, SWI1, TAC1, TEA1, TEC1, TPK2, UME6, ZCF10, ZCF29,
ZCF3, ZCF30, ZCF31, ZCF5

GO term: positive regulation of filamentous growth of a population of unicellular organisms in response to biotic stimulus
Any process that activates or increases the frequency, rate or extent of filamentous growth of a population of unicellular organisms in response to biotic stimulus.
Identifier: GO:1900445
Synonyms: up regulation of filamentous growth of a population of unicellular organisms in response to biotic stimulus; up-regulation of filamentous growth of a population of unicellular organisms in response to biotic stimulus; upregulation of filamentous growth of a population of unicellular organisms in response to biotic stimulus
Parent terms: is a positive regulation of response to biotic stimulus; is a positive regulation of filamentous growth of a population of unicellular organisms; is a regulation of filamentous growth of a population of unicellular organisms in response to biotic stimulus
Regulates: positively regulates filamentous growth of a population of unicellular organisms in response to biotic stimulus
